Organism: Drosophila melanogaster
Source: Gene Ontology annotations
Aspect: molecular function
Evidence codes: IBA biological aspect of ancestor

Genes annotated directly (1):
- l(1)G0020 (lethal (1) G0020): enables, IBA

GO term: mRNA cytidine N-acetyltransferase activity
Catalysis of the reaction: a cytidine in mRNA + acetyl-CoA + ATP + H2O = ADP + an N(4)-acetylcytidine in mRNA + CoA + H+ + phosphate.
Identifier: GO:0106162
Parent terms: is a N-acetyltransferase activity; is a catalytic activity, acting on a nucleic acid
